# 16288205-GeneTable3

Organism: Homo sapiens
Source: Harmonizome dataset GeneSigDB Published Gene Signatures
Set type: PubMedID
Association: gene-PubMedID associations by PubMedID of publication reporting gene signature
Measurement: association by data aggregation

Genes (907):
IGFBP6, LPAR1, CYB5A, NDC80, VRK3, TLCD3A, AHNAK2, EYA4, ELAPOR1, CYP26B1, CDC20, DSE, PICALM, MPZL3, FXYD3, ADAMTS5, CTSC, ROGDI, BDNF, WASHC4, ST14, CIRBP, TGFB2, COG7, ARRDC4,
IDH2, GSTP1, ESRP1, TTL, AZGP1, PRSS8, VPS54, PROM2, PKP3, SERINC2, ASAP1, MARVELD3, ARFIP2, CIBAR1, PRR15, TUFT1, GNAI1, SNORA67, EDIL3, HOTAIRM1, GNG12, NR3C1, CAVIN2, HRCT1, TC2N,
CCDC88A, DIPK1A, PYGL, IRAK2, CDS1, SERPINB1, EPCAM, ENPP5, TMEM229B, DCBLD2, ATP10D, BIN1, DCAF11, INHBB, PTTG1, IGF2BP2, RFTN1, POLR2B, IKBIP, SCAMP2, PAFAH1B1, CNNM4, DEPDC1, ASXL1, SH2D5,
FBLIM1, CEACAM6, TOX2, KATNIP, ZNF165, HYCC1, PABPC4, CASZ1, STIL, ZBTB42, AKR1C3, TMED3, ENTPD2, ACTR2, FGD3, LAYN, FOSL2, SPATS2L, EEIG1, TMPRSS13, DBP, DNAJB4, PFAS, WFS1, MCRIP2,
CHST2, NAV3, KIRREL1, FEZ2, PCDH1, ELF3, GNG2, GID4, NOL3, ANKRD22, FAS, NR2F6, CRACDL, CNRIP1, ASB8, DPYD, NEXN, GJA1, CACNB3, RHBDF1, ANLN, CORO2B, PWWP2B, RAB25, PLP2,
TMPRSS2, IL7R, PAQR4, IFI16, MET, WRAP53, CYP4B1, ARRDC1, VCL, AKT3, JAG1, MRPL41, LTAP1, SERPINE2, PLK1, ETV5, INHBA, WNT5B, KATNAL1, RBMS3, SEPTIN6, ZYG11B, TUBB6, MAPRE1, DENND2D,
TGFBI, BICDL1, CIBAR1P1, GAREM1, KLHL29, LOXL2, RFLNB, KPNB1, GPRC5B, RNF103, BNC2, CENPV, PLEKHF2, FBN1, MTCL1, MPRIP, KRT23, STK17A, ABHD11, JMJD8, SLC29A2, PRRG4, MYO5C, ARHGEF40, HOOK2,
KDM7A, SFRP1, ATP6AP1, SULT2B1, POPDC3, DOK7, CKMT1A, PIK3CD, SLC16A14, LAD1, CACNA1D, PGAP3, SLC37A1, FER, SERINC4, RGS2, KIAA0319L, DHRS4-AS1, NPDC1, AAGAB, TMEM125, GADD45A, AP1S2, CTNNAL1, ATM,
SIGIRR, CORO1C, TGFB1, SLC44A2, ANXA5, SPTBN2, GLIS3, FAM20C, OVOL1, TMBIM4, MSN, BOLA1, CDH11, MSX2, WWTR1, C9orf152, TRAF4, SELENBP1, EPHA2, FHOD3, SOCS3, LOXL1, CUL4B, PGAP2, COL6A1,
TMEM191A, MSRB3, ABCA12, SOX13, IFT20, TMEM45B, MXRA7, TNFRSF10D, PDXDC1, HTRA1, BICD2, ARHGEF5, GPR157, PATJ, PSMB9, ZNF24, FAM110A, FZD2, ABCG1, SH2D3A, RUNX2, IGFBP7, BLOC1S1, TTC9, APH1A,
MTMR2, GRB7, P3H2, F11R, GRK5, C11orf52, ANK3, REEP5, NME3, ESRP2, ITPK1, PAPPA, MARVELD2, FBP1, SFI1, TBC1D30, FZD7, IL11, PPDPF, CAVIN3, WIPF1, EXTL2, SPTLC2, CEP170P1, XBP1,
CDC27, CERS6, USP18, GXYLT2, SGTB, MAP7D1, SIDT1, MCFD2, DDI2, ADAMTS12, ADGRG1, PTPN6, BICC1, FA2H, TMEM158, KIF3C, TUBB, CASP1, VPS45, PHLDA1, RAB31, FOXQ1, EGFR, PDCD4, EXPH5,
DPY19L1, NID2, COL6A2, RASEF, EPHA1, TMC4, FLNC, ZDHHC2, CHMP2A, IL15, BSPRY, SYNGR2, RGL2, UBQLN4, SLC25A37, TIMP2, ZIC2, QKI, VAV3, PRR15L, INPP1, CNOT12, HOOK1, PLXNA3, TMEM79,
BUB1, FSCN1, SRGN, PSMD1, FAAH, CDC50B, LYPD3, ADD3, CDH1, PLAU, MUCL1, CLIP2, TRIO, GALNT6, TOX, RAI14, DZIP1, ENSA, FRAT2, PPCS, GFPT2, TBC1D1, ATP2C2, SLC25A29, ADIRF,
NOL9, COL6A3, VIPR1, ELK3, MYH14, GATA3, GLS, LLGL2, GGT6, C6orf132, SUOX, PRODH, CMTM7, IGFBP2, CRABP2, TRNP1, CCDC97, SRPX, FCSK, DLG3, SNAI2, TYMS, ADGRE5, ULK3, SMAD9,
EIF5A2, SEMA4A, RAB8B, IFNGR2, TGFBR2, GPX8, LNX1, EHBP1, ARHGAP21, SLC35B4, MYO1D, SH3YL1, CEBPA, ALDH3B2, MUC1, PNMA2, ARF3, ECHDC1, ULK1, SPAG9, S100A8, PREX1, CCDC6, TMBIM6, PSMB2,
HYPK, SORL1, ILF3, FLRT2, HMGA2, ALDH4A1, ICA1, UBLCP1, PALM2AKAP2, SH3KBP1, PPP2R5A, TRPM4, ANXA2P2, IRX5, UPP1, PPP1R18, FSTL1, TMEM183A, MKNK2, BMAL2, PLEKHA6, PLCH1, BASP1, PRR16, ARHGAP8,
HACD1, PRKD2, SPINT2, INCENP, PLAT, IL6, TSPAN13, DNM1, ISG20L2, ZXDC, GSDME, RAB11FIP4, HID1, TSC22D3, BLNK, ELAVL1, HSD17B11, TMT1A, ACTG1, CHD2, SPINT1, CDK6, ERBB3, ADORA2B, MCCC2,
PXDN, BACH1, COL13A1, BEX5, MAML2, SPATA20, EMILIN2, SPATA2L, ANXA2, GPD1L, MREG, ZG16B, ST3GAL6, MRFAP1L1, BCRP6, GRHL1, MAL2, RORA, DDR1, UBE2G1, FAM171A1, NUP88, CLDN4, CREB3L4, OVOL2,
RABEP2, PTX3, NMT2, NMNAT2, ANKH, DMD, DHRS13, GLIPR2, FKBP4, CTNND2, ANKRD28, NDEL1, TRAPPC6A, ENG, CADPS2, LRRK1, DNAJC1, CHSY1, CDKN2C, MYLIP, RAB34, AKAP12, PFKP, ZC3H12C, SYNE4,
SUSD6, ITPRID2, PDE7B, CBLC, WLS, EXT1, KLRG2, OSMR, PIM1, FREM2, TPD52L1, LMTK3, NAB1, OCLN, MYO5B, GGCT, TMEM245, SPRY2, FLAD1, SLC52A3, SETD6, TWSG1, DNAJA4, HIP1R, MCF2L,
PLXNB1, MAP4K4, PPP1R3D, KRT19, CAMSAP3, LUZP1, EFHD1, KLHL28, CTBP2, JUP, PPP4R1, MMEL1, MACC1, SSBP2, NCAPG, SUCO, GALNT2, ITGA1, SYCP2, TNK2, FLI1, SSH3, CLMP, ANXA1, MCAM,
PPP1R16A, TMEM41A, DKK3, NAV1, IGF2BP3, CRB3, RAB5B, CRIP2, ZKSCAN1, RALBP1, CLDN7, PGCKA1, ALKBH5, BAG2, ABCC4, ARHGAP23, ZNF74, CYB561, MSANTD3, NEBL, SKP2, ARFGAP2, FAT4, SCYL3, MB,
ZNF467, SLC7A8, SLC35A1, ZBED11, SHANK2, GPR176, KIAA0040, DENND5A, ABCC11, P4HTM, POGLUT3, AXL, EFEMP2, PTPRM, FOSL1, MGMT, HEG1, SERPINE1, ARFGEF3, BLVRB, BIRC5, NT5E, AK5, TOP6BL, STRADB,
PRNP, ERBB2, SLC16A7, IQCE, CMTM3, DHX33, DAAM1, PDE4A, SH2B3, MLPH, MINDY1, TMEM134, PATZ1, TWIST2, STARD10, ITGAV, RBM47, FANCF, RAB27B, CACFD1, AGPS, GRAMD4, RHPN1, FUT1, SACK1H,
FXYD5, SEPHS2, DEGS2, H2AJ, PCK2, GULP1, JTB, MAP7, PARVA, RPS6KA5, TRPS1, EPHB3, PRKD3, CKAP2L, ITM2C, COP1, TRIB3, ANTXR1, RHOH, GLIPR1, COL4A1, GNG11, TEAD1, MID1, BICDL2,
ARAP3, SEMA3F, CPNE2, DUSP16, H2AC19, MED28, PPFIBP2, PTPRG, RTL10, TMEM268, CAPN8, CSRP2, TOB1, PROS1, KIFC2, COL5A1, TOX3, TAP2, NNMT, PADI2, CAMK2N1, NHERF1, IRF6, ANTXR2, TP53TG1,
NUP155, PDGFA, EPPK1, LSR, CLN3, ITSN1, TCEAL9, PLA2G12A, SHOX2, ERP29, FMNL2, CHST3, F2RL2, FHL1, TTC39A, GOLT1A, EMP2, PHLDB2, MYLK, SACS, ACTA2, PRKCA, BCR, ELP5, CGN,
LYN, MIR29B2, CSAD, KANK2, SLIT2, CHN2, CXCL2, TIMP1, GSTO2, PRLR, SSR4, TFPI, EOLA2, EPB41L4A, SOAT1, SMAD3, ZCCHC8, G0S2, ANKRD30A, S100A2, ATOSA, MPP1, SLC35D4, MYB, S100A14,
TM7SF2, ALDH6A1, CAV1, SEMA3A, TJP3, SPARC, BCAT1, NAP1L5, MPP7, CCDC50, NHSL3, PTGS2, RNF145, AKR1B1, INPP5J, IPO5, ETS1, LIX1L, SYT7, LAMC1, PDP1, ITPRIP, AGR2, FOXC1, EFNA4,
LAMB1, MYO6, RHOB, UBASH3B, MEGF9, MDFIC, TLE3, APCDD1L, TSPAN1, NOL7, CD24P4, CA12, B3GNT5, SDCBP, STAMBPL1, CAV2, ASB1, HJURP, IGFBPL1, MFGE8, EHF, TRIL, LIMK2, TRIM3, SPDL1,
NECTIN4, GRHL2, ZNF385A, PER2, BBIP1, PIP4K2C, BCAS1, CAVIN1, CRYBG2, FOXA1, PDGFC, SPDEF, SNRPD1, TFF3, AIDA, PEX11B, FEM1B, SFPQ, PPM1H, NRP1, NONO, EPB41L5, RAB3D, COL4A2, MMP2,
BIK, RMND5B, MALT1, KCTD12, FOXF2, GSPT1, TGFB1I1, CHMP4C, TNFAIP3, RTN4, TENT5C, SV2A, RAB40C, PDE3A, HILPDA, GET4, ANXA9, ARSJ, MARVELD1, P3H1, MGAT4A, FST, ZHX2, TADA2B, VIM,
ZBTB7B, STK10, RUSC1, CALD1, RNF182, ESR1, ALPK2, LTBP2, PRSS12, SMPDL3B, GPHRB, HAS2, HRH1, EPS8L1, RGS20, PMP22, RNF144B, RAB17, LARP6, TPM1, CLDN3, SYTL1, CD44, SPTBN1, ZEB1,
ZFTRAF1, SNX7, GPR161, CRNDE, SGCB, RIPOR3, STX2, NR2F1, RERG, MVP, ACTN1, COMMD3, ADCY6, MAP1B, TRAM2, CRIM1, LDHB, BCHE, SGK1, CFL2, FAM174B, SYDE1, ZCCHC24, DOCK10, TFF1,
SYNGR1, RALGPS1, GPR160, CDC42SE1, PSMB6, CDH3, LHFPL6, CD99, EMP3, DAB2, SELENOP, SH3GLB1, EPB41L2, S100P, TRAF3, MRC2, C1S, ST6GALNAC2, AP1M2, SPOPL, TSTD1, CRTAP, ELMO3, EVA1A, NECTIN3,
RSPH1, ABAT, RGS4, CCDC82, ANO1, ACVR1B, SYMPK

Study: PMID:16288205
Link: http://genesigdb.org/genesigdb/signaturedetail.jsp?signatureId=16288205-GeneTable3
